Organism: Homo sapiens
Source: Enrichr library Enrichr Users Contributed Lists 2020
Set type: gene lists contributed by users
Resource: https://maayanlab.cloud/Enrichr

Genes (1743):
AASDH, AASDHPPT, AATF, ABCA2, ABCA7, ABCB9, ABCD3, ABCG2, ABHD12, ABHD5, ABR, ACACA, ACAP2, ACBD4, ACBD6, ACHE, ACOT7, ACP1, ACP6, ACSS3, ACTA2, ACTL6A, ACTL6B, ACTR2, ACVR1C,
ADAM10, ADAM17, ADAM19, ADAMTS15, ADAMTS2, ADAMTS3, ADAMTS5, ADAR, ADARB2, ADCK2, ADCY8, ADCYAP1R1, ADI1, ADM, ADRA1A, ADRB1, ADSL, AEBP2, AFF1, AFG2A, AGBL5, AGL, AGPAT5, AGTR1, AIDA,
AIG1, AK4, AK4P3, AK9, AKAP10, AKAP12, AKAP8L, AKR1B1, AKR1D1, ALDH1B1, ALDH7A1, ALDOA, ALG1, ALG1L2, ALG9, ALKBH6, ALOX5, ALOXE3, ALS2, ALX3, ALYREF, AMFR, AMZ2, ANKDD1A, ANKEF1,
ANKFY1, ANKHD1, ANKHD1-EIF4EBP3, ANKRD10, ANKRD11, ANKRD13C, ANKRD27, ANKRD37, ANKRD52, ANKRD54, ANKZF1, ANO8, AOC1, AP1AR, AP1G1, AP2M1, AP3B1, AP3M2, AP4E1, AP5M1, AP5S1, APC, APOM, APPBP2, ARF3,
ARHGAP10, ARHGAP20, ARHGAP39, ARHGEF3, ARID5A, ARL1, ARL14EP, ARL16, ARL5A, ARL6, ARL6IP5, ARL8A, ARPC5, ARPP19, ARRDC4, ASAP2, ASB1, ASB13, ASB6, ASB7, ASB8, ASCC1, ASCC3, ASF1B, ASNS,
ASPNAT, ASTN1, ATAD1, ATF3, ATG101, ATG4D, ATG7, ATMIN, ATOH8, ATP11B, ATP6V0E2, ATP6V1H, ATXN7L3, AUTS2, AVL9, AXDND1, AZIN1, B3GALNT1, B3GAT1, B3GAT2, B4GAT1, BACE2, BACH1, BARHL1, BARX1,
BASP1, BATF3, BAZ1B, BBS7, BCAP29, BCAR1, BCCIP, BCL6, BDNF, BHLHE22, BHLHE41, BLCAP, BLM, BLOC1S6, BMF, BMP3, BMP4, BMP7, BMPER, BRD2, BRMS1, BRPF3, BRSK2, BSCL2, BTBD10,
BTG1, BTG3, BTN2A1, BTN2A2, BTN2A3P, BUB1, BUB1B, BYSL, C2, C2CD4B, CA13, CA2, CA7, CABLES2, CACNA1A, CACNA1C, CACTIN, CACYBP, CADM1, CADPS2, CALCOCO1, CALM1, CALU, CAMK2G, CAPNS1,
CAPRIN1, CASKIN2, CASP8AP2, CBR4, CCDC126, CCDC134, CCDC183, CCDC186, CCDC59, CCDC77, CCDC85C, CCDC97, CCND1, CCND2, CCNE2, CCNJ, CCNK, CCT6B, CD164, CD2AP, CD320, CD44, CD55, CD70, CDADC1,
CDC20B, CDC25C, CDC50A, CDC73, CDH13, CDH2, CDH22, CDH23, CDK12, CDK13, CDK4, CDK5, CDK5R2, CDK5RAP3, CDK6, CDO1, CELA3A, CELA3B, CELF4, CENPE, CENPW, CEP135, CEP152, CEP350, CEP44,
CEP57L1, CEP63, CEP95, CFAP144, CFAP144P1, CFAP221, CFAP69, CFL1, CGRRF1, CHD1, CHD1L, CHD6, CHD9, CHEK2, CHP1, CHRM2, CHRM3, CHRNB2, CHSY1, CHSY3, CHURC1-FNTB, CKAP2, CKS2, CLASP1, CLCN2,
CLEC4G, CLGN, CLINT1, CLK2, CLK3, CLK4, CLN3, CLP1, CLPTM1L, CLPX, CLTB, CLU, CLUH, CMC2, CMTM4, CNDP1, CNDP2, CNOT8, CNPPD1, CNRIP1, CNST, CNTNAP2, COA6, COA7, COG6,
COL14A1, COLGALT2, COMMD5, COPB2, COPRS, COPZ2, COQ10B, COQ7, CORO1C, CORO2B, COX10, COX14, COX20, COX5B, CPNE3, CREB3L1, CRKL, CRTAP, CRTC1, CSMD2, CSNK1G2, CTBP1, CTNNB1, CTSB, CTXN1,
CUTA, CUX1, CWC15, CXCL1, CXCL2, CXCL3, CYB561D2, CYB5A, CYB5D1, CYB5R3, CYB5R4, CYP39A1, CYP51A1, DAAM1, DACT1, DACT3, DAG1, DAPK1, DAW1, DBNL, DCAF10, DCAF12, DCAF6, DCK, DCLRE1B,
DCLRE1C, DCP1A, DCTN6, DCUN1D5, DDAH2, DDIT3, DDIT4, DDIT4L, DDRGK1, DDX10, DDX11, DDX11L8, DDX12P, DDX18, DDX21, DDX42, DDX47, DEDD2, DENND5B, DENR, DEPDC5, DEPTOR, DERL1, DERL3, DFFA,
DGCR6, DGCR6L, DGKH, DHTKD1, DIMT1, DIS3L, DIS3L2, DKK2, DLD, DLGAP2, DLL4, DLST, DLX1, DMXL1, DNAI1, DNAJB4, DNAJC14, DNAJC28, DNAJC6, DOHH, DOLPP1, DONSON, DPAGT1, DPH2, DPP6,
DPY19L2, DPY19L2P1, DPY19L2P2, DPY19L4, DPYD, DROSHA, DSP, DTNB, DTYMK, DUS3L, DUSP14, DUSP4, DUSP5, DUSP6, DYNLRB1, E2F3, E2F6, EDC3, EDNRB, EDRF1, EEF1B2, EEF2, EEFSEC, EFNB2, EFR3A,
EFTUD2, EHD1, EID2B, EIF1B, EIF2AK3, EIF2B5, EIF3E, EIF3G, EIF3J, EIF3L, EIF3M, EIF4E2, EIF4EBP1, EIF4EBP2, EIF4G2, ELAC2, ELAVL3, ELK3, ELL3, ELMOD1, ELOF1, ELOVL6, EMC7, EMX1, EN1,
ENHO, ENOPH1, ENTPD6, EPAS1, EPB41L4B, EPG5, EPHA6, EPM2AIP1, ERAL1, ERAP1, ERCC1, ERCC2, ERGIC2, ERGIC3, ERLIN1, ERMP1, ERP29, ESRP2, ETAA1, EVX2, EXD2, EXOC3L1, EXOC6, EYA2, EYA3,
F13A1, FADD, FAHD2A, FAHD2B, FAM161A, FAM174B, FAM20B, FAM229B, FAM53A, FANCC, FANCF, FANCG, FARSA, FARSB, FASN, FAT1, FAU, FBRS, FBXL13, FBXL19, FBXO30, FBXO36, FBXO45, FBXO46, FBXW4,
FCHO2, FDFT1, FER, FEZ2, FGF18, FGF2, FHOD1, FITM2, FMNL3, FN3K, FNTB, FOS, FOSL2, FOXC1, FOXD4, FOXD4L1, FOXD4L3, FOXD4L4, FOXD4L5, FOXD4L6, FOXF1, FOXG1, FOXH1, FOXJ3, FOXP4,
FOXRED1, FPGS, FREM2, FRS3, FRYL, FSCN1, FSTL5, FTO, FUS, FUT8, FXN, FXR1, FYTTD1, FZD2, FZD8, GABPB1, GABPB2, GABRA1, GALK2, GALNT7, GAPDHS, GART, GAS1, GATA2, GATA3,
GATA6, GATAD2B, GBE1, GBX2, GCH1, GDF11, GDF6, GFI1, GFRA3, GGCX, GGH, GHITM, GIN1, GIT1, GIT2, GJA3, GJB3, GK5, GLB1, GLI2, GLIPR2, GMDS, GMPR, GNA13, GNA14,
GNAS, GNB1, GNB1L, GNB2, GNE, GNL1, GOLIM4, GOT2, GPANK1, GPATCH2L, GPATCH4, GPR158, GPR180, GPR26, GPR37, GPRC5A, GPRIN2, GPS2, GPX7, GRB2, GRIN2A, GRK5, GSE1, GSTZ1, GTF2H4,
GTF3A, GUF1, GZF1, HARS2, HAT1, HBS1L, HDAC11, HDAC4, HDAC5, HEBP2, HES1, HES3, HEXIM1, HHEX, HHIPL2, HIBADH, HIGD1A, HILPDA, HIVEP2, HK2, HMG20B, HMGA1, HMGCS1, HNRNPR, HNRNPU,
HNRNPUL2, HOOK1, HOXA1, HOXA10, HOXA11, HOXB13, HOXC12, HOXC13, HOXC9, HOXD11, HOXD9, HPCAL4, HPS4, HPSE, HRK, HS6ST1, HSD11B2, HSP90AB1, HSP90AB3P, HSP90B1, HSP90B2P, HSPA9, IBTK, ID4, IDE,
IDH2, IDUA, IER5, IFFO1, IFI27, IFI27L1, IFI27L2, IFNAR1, IFT70A, IFT70B, IFT74, IGF2BP1, IGF2BP3, IGFBP2, IGSF21, IGSF8, IGSF9B, ILDR2, IMP4, INAFM1, ING1, INO80, INO80D, INO80E, INPP4B,
INPP5E, INPP5F, INVS, IPO5, IPO9, IQCK, IRF1, IRF2, IRF2BPL, IRS1, IRX3, IRX4, IRX5, ISCU, ISLR2, ISOC2, ITGA2, ITPR1, JAG1, JAK1, JMJD6, JUNB, JUP, KANSL1L, KANSL3,
KAT6A, KAT6B, KATNAL1, KCNAB3, KCNC4, KCND2, KCND3, KCNH3, KCNH8, KCNJ6, KCNK2, KCNN2, KCNT2, KCTD1, KCTD16, KDELR2, KDM3A, KDM4C, KHDC1, KHDC1L, KIAA0319, KIAA0825, KIF2A, KIF3B, KIF9,
KIFC3, KIN, KIZ, KLC2, KLC4, KLF10, KLF12, KLF6, KLHDC8B, KLHDC9, KLHL12, KLHL2, KLHL20, KLHL9, KLK10, KMT2C, KPNA4, KRT86, KXD1, L3MBTL2, L3MBTL3, LANCL2, LCMT1, LCMT2, LCORL,
LEFTY1, LEMD3, LEP, LGALS8, LIN37, LIN54, LMBRD1, LMO2, LMO4, LMO7, LMTK3, LMX1A, LMX1B, LNP1, LNPEP, LPAR2, LRCH1, LRIG3, LRP11, LRPPRC, LRRC1, LRRC3, LRRC3B, LRRC40, LRRC41,
LRRC58, LRRC75A, LRRC8C, LRRN1, LRSAM1, LSM1, LYSMD3, LZTFL1, LZTR1, MAB21L3, MACROD2, MAD1L1, MAD2L1, MADCAM1, MAF, MAF1, MAFB, MAGI2, MAGI3, MAGOHB, MALSU1, MALT1, MAN1A1, MAN2A1, MAN2B2,
MANBA, MANF, MAP1LC3B, MAP1LC3B2, MAP3K10, MAP3K5, MAP3K7, MAP3K8, MAPKAPK2, MAPKAPK3, MAPKAPK5, MAPRE2, MAT2B, MATN1, MBOAT7, MBP, MCRS1, MDC1, MDGA1, MDGA2, MDH1, MDH1B, MEAF6, MED12L, MED13,
MED18, MED23, MED27, MED31, MED4, MEF2C, MEF2D, MEGF8, MEGF9, METAP1, METTL8, MEX3B, MEX3C, MFF, MFSD8, MGAT1, MGAT3, MGAT4B, MGME1, MGST3, MIA3, MICA, MICALL1, MICB, MICU2,
MIDN, MIEF2, MIF4GD, MIOS, MIS12, MIS18A, MKLN1, MLEC, MLF1, MLLT3, MLX, MMAB, MME, MMP16, MNT, MNX1, MOCOS, MOCS2, MPC1, MPDZ, MPHOSPH10, MPHOSPH6, MPHOSPH8, MPHOSPH9, MRM1,
MRPL19, MRPL24, MRPL30, MRPL32, MRPL4, MRPL44, MRPL50, MRPS18A, MRPS18B, MRPS2, MRPS23, MRPS30, MRPS31, MRPS6, MRTO4, MSANTD3, MSRA, MST1R, MSX1, MTCL3, MTERF1, MTFP1, MTFR1, MTHFD1, MTHFS,
MTIF3, MTMR6, MTRF1L, MVD, MYCBPAP, MYCN, MYDGF, MYH10, MYNN, MYO1E, NAA20, NAA30, NAA38, NADSYN1, NAPG, NARS2, NAT10, NCAN, NCAPH, NCBP2, NCBP2L, NCEH1, NCKAP1, NCKIPSD, NDOR1,
NDRG2, NDRG3, NDUFA10, NDUFA2, NDUFA6, NDUFA8, NDUFAF5, NDUFAF7, NDUFC2, NDUFC2-KCTD14, NDUFS2, NDUFS6, NDUFV1, NECAB1, NEFL, NEIL2, NELFA, NEMF, NENF, NETO1, NEU1, NEUROG2, NFIA, NFIB, NFYA,
NFYB, NGEF, NHLH2, NIT2, NKAIN2, NKX2-3, NKX2-6, NLN, NME9, NOA1, NOL11, NOL4, NOLC1, NOP14, NOP9, NOSIP, NOTCH4, NPAS4, NPHP4, NPM2, NPPC, NPR1, NPR3, NPRL2, NR1D1,
NR1H3, NR2E1, NR2F2, NR3C1, NR3C2, NR4A2, NR5A2, NRBP2, NREP, NRG1, NRG2, NRG3, NRP1, NRP2, NRXN2, NSMAF, NSUN6, NT5M, NTNG1, NTNG2, NTRK2, NUB1, NUDT5, NUP160, NUP85,
NWD2, NXPE3, NXPH3, NYAP1, OAT, OAZ2, OCIAD1, OLFM2, OLFM3, OLIG2, ONECUT2, OPA1, OPCML, ORMDL1, ORMDL3, OSBPL1A, OSBPL3, OSBPL5, OSBPL8, OSER1, OSGIN2, OTP, OTUD4, OTX2, OXNAD1,
OXR1, P2RX6, P4HTM, PABPC1, PABPC3, PAOX, PARK7, PARL, PARP16, PARP4, PARP6, PARP8, PARVB, PAX2, PAX6, PCCB, PCDH8, PCED1A, PCGF1, PCIF1, PCNP, PCSK2, PDCD11, PDCD4, PDE3A,
PDGFA, PDGFC, PDGFRA, PDGFRL, PDIK1L, PEPD, PER2, PEX12, PEX2, PEX26, PEX3, PEX5, PEX6, PFDN2, PFDN5, PFDN6, PFKFB3, PGR, PHACTR3, PHC1, PHF7, PHYHIPL, PI4KB, PIGK, PIGT,
PIH1D1, PIK3IP1, PIN1, PINK1, PIP4K2B, PIP5K1B, PJA2, PLAC8, PLCB1, PLCL1, PLEKHA2, PLEKHG1, PLEKHG2, PLEKHG5, PLEKHO1, PLGRKT, PLK1, PM20D2, PMAIP1, PMF1, PMF1-BGLAP, PMS1, PMVK, POFUT4, POGZ,
POLA2, POLG, POLG2, POLM, POLR1C, POLR2H, POLR2I, POLR3F, POM121, POM121B, POM121C, POU3F2, PPA1, PPARGC1A, PPAT, PPIL4, PPIP5K2, PPM1H, PPP1R12B, PPP1R15B, PPP1R18, PPP1R1B, PPP1R7, PPP2R3A, PPP2R5B,
PPP4C, PPT1, PPT2, PRDM1, PRDM14, PRDX2, PRICKLE1, PRICKLE4, PRIMA1, PRKAB2, PRKCA, PRKCB, PRKG1, PRMT2, PRMT3, PRNP, PROC, PRPSAP1, PRPSAP2, PRR7, PRRT3, PSD2, PSENEN, PSMA1, PSMB4,
PSMB8, PSMB9, PSMC3, PSMC3IP, PSPH, PTCD2, PTDSS2, PTH2R, PTK2B, PTK7, PTMA, PTPN23, PTPRA, PTPRD, PTPRK, PTPRN2, PTPRS, PTRH1, PTRH2, PTTG1IP, PURA, PYGL, R3HDM2, RAB11A, RAB11FIP4,
RAB23, RAB27A, RAB29, RAB2B, RAB3C, RAB6B, RABGEF1, RABIF, RABL6, RAD23B, RAET1E, RAET1G, RAET1L, RAF1, RALA, RALB, RALBP1, RALGAPB, RALGDS, RALGPS1, RAMP1, RANBP1, RANBP10, RANBP3, RAP2A,
RAPGEF6, RASA1, RASL10B, RBBP8, RBFOX1, RBFOX3, RBL1, RBM12, RBM12B, RBM14, RBM14-RBM4, RBM26, RBM34, RBM48, RBPJ, RBPMS2, RC3H1, RCC1, RCOR3, RECQL, REEP1, REEP5, RERG, RET, REV3L,
REXO2, RFC2, RFC3, RFT1, RFX3, RFX7, RGCC, RGS17, RHBDD1, RHOC, RHOG, RILPL2, RIMBP2, RIMS2, RIOK1, RIOK3, RIPK1, RIPPLY2, RMDN1, RMDN2, RMND5A, RNF114, RNF123, RNF130, RNF139,
RNF141, RNF170, RNF213, RNF220, RNF31, RNF41, RNPC3, RP9, RPA2, RPAIN, RPIA, RPL19, RPL27, RPL37A, RPL37AP8, RPLP0, RPLP0P6, RPN1, RPRD2, RPS13, RPS16, RPS5, RPS6KB2, RPTOR, RRAGC,
RSPO1, RSPO2, RSPO3, RTCA, RTF1, RTN4, RTTN, RUFY2, RUFY4, RUNX1, RUNX2, RXRG, S1PR1, SAMHD1, SAP18, SAR1B, SASS6, SAYSD1, SBDS, SCAF8, SCD, SCN1B, SCO1, SCOC, SCRN1,
SCTR, SDC2, SDE2, SDF2, SDR39U1, SEC14L1, SEC24D, SEC31A, SEC61A1, SEC61G, SEMA4C, SEMA5B, SEMA7A, SENP7, SERBP1, SERINC3, SERP1, SERTAD2, SERTAD3, SETD3, SETD4, SETD6, SF3A1, SF3B1, SF3B4,
SFMBT2, SFN, SFPQ, SGMS1, SGTA, SHC4, SHF, SHH, SHPRH, SHROOM1, SIK2, SIM1, SIPA1L1, SIRT3, SIRT5, SIX6, SKOR1, SLAIN1, SLC10A7, SLC16A1, SLC16A7, SLC17A5, SLC1A4, SLC25A12, SLC25A29,
SLC25A30, SLC26A2, SLC26A5, SLC30A6, SLC35A5, SLC35C1, SLC35E4, SLC35F1, SLC38A9, SLC39A1, SLC39A11, SLC39A14, SLC44A2, SLC46A3, SLC4A1AP, SLC4A2, SLC6A17, SLC6A5, SLC7A2, SLC7A6OS, SLC7A7, SLIRP, SLK, SMAD4, SMARCA2,
SMARCD3, SMG7, SMIM11, SMNDC1, SMO, SMOC1, SMURF2, SNAPC1, SND1, SNRPA, SNRPB, SNX7, SOBP, SORT1, SOX4, SOX5, SP2, SP5, SP8, SPATA6, SPATA7, SPATS2, SPICE1, SPIRE1, SPNS2,
SPOCK2, SPOPL, SPRY1, SPRY4, SPRYD7, SPSB1, SQSTM1, SRCIN1, SRGAP3, SRI, SRM, SRP54, SRP72, SRPK2, SRRM1, SRRM4, SRSF1, SSC5D, SSU72, ST3GAL1, STAM2, STAMBPL1, STARD13, STAU2, STC2,
STIL, STIP1, STK11, STK32C, STMND1, STRADA, STRIP1, STX12, STXBP1, STXBP3, STYK1, SUCLA2, SUCLG1, SUGP1, SUGT1, SUMO1, SUPT5H, SUV39H2, SYDE2, SYK, SYNM, SYS1, SYT11, SYT17, SYT2,
TAF11, TAF1A, TAF3, TANC2, TANK, TAP1, TAPBP, TATDN1, TATDN2, TAX1BP1, TBCA, TBCB, TBCCD1, TBL2, TBP, TBX15, TBX2, TBX5, TCAF2, TCAF2C, TCEA1, TCF21, TCF7, TCF7L2, TCHP,
TCOF1, TCP1, TCP11L2, TEF, TEFM, TENM3, TESK2, TEX15, TEX2, TEX9, TFB2M, TGIF1, THADA, THAP7, THRA, THTPA, TIAM2, TIFA, TIMM50, TIPRL, TLE4, TLX3, TM9SF2, TMC4, TMCC2,
TMED4, TMEM11, TMEM126A, TMEM131, TMEM132B, TMEM14B, TMEM14C, TMEM14DP, TMEM14EP, TMEM161B, TMEM169, TMEM17, TMEM175, TMEM217, TMEM217B, TMEM222, TMEM237, TMEM43, TMEM53, TMEM59L, TMEM68, TMEM9, TMEM92, TMOD3, TNFRSF21,
TNIP1, TNRC18, TOM1, TOMM20L, TOP1, TOP2B, TOR1AIP1, TOR3A, TP53I13, TPK1, TPPP3, TPR, TPRN, TRANK1, TRAP1, TRAPPC11, TRIB1, TRIB2, TRIM15, TRIM27, TRIM37, TRIM8, TRIP11, TRMT10A, TRMT10C,
TRMT5, TROAP, TRPC3, TSEN34, TSGA13, TSKU, TSLIG3A, TSPAN10, TSPAN13, TSPAN3, TSPAN5, TSPEAR, TSR1, TTC17, TTC23L, TTC32, TTC38, TTC39A, TTC7A, TTL, TTLL1, TTPA, TUBA1B, TUBB, TUBG2,
TUBGCP2, TXNDC15, TXNDC16, TXNDC9, TYK2, TYSND1, TYW1, TYW1B, U2AF2, UAP1, UBAP2, UBE2B, UBE2D3, UBE2E3, UBE2I, UBE2J1, UBE2J2, UBE2N, UBE2NL, UBE2Q2, UBE2W, UBE4B, UBOX5, UBQLN4, UBR5,
UBTF, UBXN7, UCHL5, UCK2, UGP2, UGT8, UHRF2, ULBP1, ULBP2, ULBP3, UMPS, UNC13A, UPF2, UPF3A, UPK3A, UQCC3, URB1, URB2, USP1, USP14, USP16, UTP23, UTP6, UTS2B, VAC14,
VAPB, VAV3, VAX2, VCAN, VCPIP1, VDAC1, VEZF1, VGLL4, VIPAS39, VMA22, VPS13B, VPS18, VPS36, VPS37D, VPS51, VPS52, VSIG10, WARS2, WBP4, WDFY1, WDR19, WDR26, WDR46, WDR5, WDR81,
WHR1, WNT11, WNT16, WNT3A, WNT5A, WNT7A, WNT7B, WRNIP1, XBP1, XIRP2, XPA, XPNPEP1, XPO1, XPO7, XXYLT1, YAP1, YDJC, YEATS2, YIPF5, YTHDC2, YWHAG, ZBED3, ZBTB16, ZBTB17, ZBTB18,
ZBTB20, ZBTB37, ZBTB46, ZBTB49, ZC2HC1C, ZC3H10, ZC3H7B, ZCWPW2, ZDHHC16, ZDHHC2, ZDHHC20, ZEB2, ZFAND2B, ZFAT, ZFP36L1, ZFP64, ZFYVE16, ZHX3, ZIC2, ZKSCAN7, ZKSCAN8, ZNF142, ZNF160, ZNF184, ZNF248,
ZNF286A, ZNF286B, ZNF317, ZNF322, ZNF324, ZNF324B, ZNF335, ZNF347, ZNF365, ZNF385B, ZNF398, ZNF410, ZNF428, ZNF436, ZNF438, ZNF488, ZNF521, ZNF575, ZNF579, ZNF598, ZNF665, ZNF672, ZNF689, ZNF692, ZNF697,
ZNF777, ZNF790, ZNF8, ZNF821, ZNF830, ZNF846, ZNF852, ZNF880, ZNHIT1, ZNHIT3, ZRANB3, ZSCAN12, ZSCAN18, ZSCAN2, ZSCAN25, ZSWIM5, ZW10, ZWINT

Set: DM in human schizo - Jaffe Kleinman NatNeuro 2015
